# chemical compound accumulation: decreased (alpha-D-galactose 1-phosphate)

Organism: Saccharomyces cerevisiae S288C
Source: Saccharomyces Genome Database phenotype annotations

Genes whose perturbation gives this phenotype (4):
- SNF1 (AMP-activated serine/threonine-protein kinase catalytic subunit SNF1): null, classical genetics, galactose-containing media | lithium chloride (30mM), reduction in galactose-1-phosphate levels after treatment with lithium in the presence of galactose PMID:31996377
- UBX4 (Ubx4p): null, classical genetics, galactose-containing media | lithium chloride (30mM), 77-93% decrease in galactose-1-phosphate levels after treatment with lithium in the presence of gala PMID:31996377
- ATP7 (F1F0 ATP synthase subunit d): null, classical genetics, galactose-containing media | lithium chloride (30mM), reduction in galactose-1-phosphate levels after treatment with lithium in the presence of galactose PMID:31996377
- COQ3 (hexaprenyldihydroxybenzoate methyltransferase): null, classical genetics, galactose-containing media | lithium chloride (30mM), reduction in galactose-1-phosphate levels after treatment with lithium in the presence of galactose PMID:31996377

Parent terms: is a chemical compound accumulation: decreased
